Organism: Homo sapiens
Source: Alliance of Genome Resources disease annotations
Further genes annotated only to more specific terms: 524
Evidence codes: IAGP association of genotype and phenotype; IEA electronic annotation; IEP expression pattern; IMP mutant phenotype

Associated genes (28):
- CSHL1 (chorionic somatomammotropin hormone like 1): implicated via orthology, IEA based on Gh1 (Rno)
- GH2 (growth hormone 2): implicated via orthology, IEA based on Gh1 (Rno)
- GHR (growth hormone receptor): marker, IEP PMID:9373455 | implicated, IAGP PMID:22026923; IAGP PMID:9814495
- WWOX (WW domain containing oxidoreductase): implicated via orthology, IEA based on Wwox (Rno)
- TSHR (thyroid stimulating hormone receptor): implicated via orthology, IEA based on Tshr (Rno)
- NSD1 (nuclear receptor binding SET domain protein 1): implicated, IAGP PMID:16222665
- LMBR1L (limb development membrane protein 1 like): implicated via orthology, IEA based on lmbr-1 (Cel)
- SMAD4 (SMAD family member 4): implicated, IAGP PMID:15990641
- PRKG2 (protein kinase cGMP-dependent 2): implicated via orthology, IEA based on Prkg2 (Rno)
- ARCN1 (archain 1 coat protein complex I subunit delta): implicated, IAGP PMID:35300924; IAGP
- TRIM37 (tripartite motif containing 37): implicated, IAGP PMID:10888877
- CSH2 (chorionic somatomammotropin hormone 2): implicated via orthology, IEA based on Gh1 (Rno)
- GHSR (growth hormone secretagogue receptor): implicated, IAGP PMID:21084395; IMP PMID:7968381
- TBCE (tubulin folding cofactor E): implicated, IAGP PMID:12389028
- GH1 (growth hormone 1): implicated via orthology, IEA based on Gh1 (Rno) | implicated, IAGP PMID:27252485; IMP PMID:8670892
- GHRL (ghrelin and obestatin prepropeptide): marker, IEP PMID:20861603
- LMBR1 (limb development membrane protein 1): implicated via orthology, IEA based on lmbr-1 (Cel)
- TG (thyroglobulin): implicated via orthology, IEA based on Tg (Rno)
- LRP4 (LDL receptor related protein 4): implicated via orthology, IEA based on lrp4 (Dre)
- CSH1 (chorionic somatomammotropin hormone 1): implicated via orthology, IEA based on Gh1 (Rno)
- ACAN (aggrecan): implicated, IAGP PMID:24762113; IAGP PMID:25741789; IAGP | marker via orthology, IEA based on Acan (Rno)
- IGFBP3 (insulin like growth factor binding protein 3): marker, IEP PMID:17396438
- CSF1R (colony stimulating factor 1 receptor): implicated via orthology, IEA based on Csf1r (Rno)
- NPR2 (natriuretic peptide receptor 2): implicated via orthology, IEA based on Npr2 (Mmu)
- TNFRSF11A (TNF receptor superfamily member 11a): implicated, IAGP PMID:10615125
- VDR (vitamin D receptor): implicated, IAGP PMID:24015038; IAGP PMID:26400282
- IGF1 (insulin like growth factor 1): marker via orthology, IEA based on Igf1 (Rno) | implicated, IMP PMID:20668042
- FLNB (filamin B): implicated, IAGP PMID:14991055; IAGP PMID:15994868

Associated genes: implicated, IAGP (15):
HNRNPH1 PUF60 FAM111A NAE1 GNPNAT1 NPR3 GSC MDM2 MET FTO CSGALNACT1 PKDCC LBR PAPPA2 HSPA9

Disease: bone development disease
A bone disease that results in abnormal growth and development located in bone or located in cartilage.
Identifier: DOID:0080006
Synonyms: bone dysplasia; bone dysplasias; developmental bone disease; developmental bone diseases
Parent terms: is a bone disease; is a Developmental Disease
Child terms with annotated genes: Marshall-Smith syndrome (1); developmental dysplasia of the hip (3); kyphomelic dysplasia (1); craniolenticulosutural dysplasia (2); Miura type epiphyseal chondrodysplasia (1); STAD syndrome (1); FICUS syndrome (1); kyphomelic dysplasia, Itai-Ikegawa type (1); Elsahy-Waters syndrome (1); vitamin D-dependent rickets (5); mandibuloacral dysplasia (2); split hand-foot malformation (5); Fuhrmann syndrome (1); camptodactyly-tall stature-scoliosis-hearing loss syndrome (1); Lenz-Majewski hyperostotic dwarfism (1); Malan syndrome (1); SHOX-related short stature (1); clubfoot (16); Proteus syndrome (1); Marfan syndrome (26); KBG syndrome (1); dysostosis (173); osteochondrodysplasia (251); nevoid basal cell carcinoma syndrome (5); Acro-Osteolysis (2); Short Stature, Facial Dysmorphism, and Skeletal Anomalies with or without Cardiac Anomalies (2); Gigantism (2); Bent Bone Dysplasia Syndrome (2); Dwarfism (147)
